GO term: dopamine:sodium symporter activity
Species: Bos taurus
Database: Gene Ontology annotations
Description: Enables the transfer of a solute or solutes from one side of a membrane to the other according to the reaction: dopamine(out) + Na+(out) + Cl-(out)= dopamine(in) + Na+(in) + Cl-(in).
Identifier: GO:0005330
Synonyms: dopamine transmembrane transporter activity; dopamine:sodium:chloride symporter activity; sodium/dopamine symporter activity
Parent terms: is a monoamine transmembrane transporter activity; is a sodium:chloride symporter activity
Aspect: molecular function
Evidence codes: IBA biological aspect of ancestor; IEA electronic annotation; ISS sequence or structural similarity

Genes annotated directly (2):
- SLC6A2 (solute carrier family 6 member 2): enables, ISS; IBA
- SLC6A3 (solute carrier family 6 member 3): enables, IEA; ISS
